# hematuria

Organism: Mus musculus (genes given as human orthologs)
Source: Harmonizome dataset MPO Gene-Phenotype Associations
Set type: phenotype
Association: gene-phenotype associations from phenotyping studies of knockout mice
Measurement: association by various assays depending on phenotype

The presence of blood in the urine. Hematuria may be gross hematuria (visible to the naked eye) or microscopic hematuria (detected by dipstick or microscopic examination of the urine). (Human Phenotype Ontology, HP_0000790)

Genes (12):
- CFH (complement factor H)
- CLU (clusterin)
- COL4A3 (collagen type IV alpha 3 chain)
- COL4A4 (collagen type IV alpha 4 chain)
- DDR1 (discoidin domain receptor tyrosine kinase 1)
- LAMA5 (laminin subunit alpha 5)
- MAN2A1 (mannosidase alpha class 2A member 1)
- MGAT2 (alpha-1,6-mannosyl-glycoprotein 2-beta-N-acetylglucosaminyltransferase)
- MYH9 (myosin heavy chain 9)
- MYO1E (myosin IE)
- SCARF1 (scavenger receptor class F member 1)
- TXNIP (thioredoxin interacting protein)

Link: http://www.informatics.jax.org/searches/Phat.cgi?id=MP:0005161
